Organism: Homo sapiens
Source: miEAA, miRTarBase mature

microRNAs (12):
hsa-miR-124-3p, hsa-miR-1260b, hsa-miR-142-3p, hsa-miR-2115-3p, hsa-miR-3074-3p, hsa-miR-361-5p, hsa-miR-4255, hsa-miR-4290, hsa-miR-539-5p, hsa-miR-548n, hsa-miR-580-3p, hsa-miR-6768-5p

microRNA set: MTCH1
